# CAMKK1 (calcium/calmodulin dependent protein kinase kinase 1)

Organism: Homo sapiens
Source: KEA3, Cheng.KSIN library
Content: kinase-substrate interactions compiled by Cheng and colleagues

Substrates (32):
- ASAP2 (ArfGAP with SH3 domain, ankyrin repeat and PH domain 2)
- BCL3 (BCL3 transcription coactivator)
- BRSK1 (BR serine/threonine kinase 1)
- CAMK1 (calcium/calmodulin dependent protein kinase I)
- CAMK1D (calcium/calmodulin dependent protein kinase ID)
- CAMK4 (calcium/calmodulin dependent protein kinase IV)
- CARHSP1 (calcium regulated heat stable protein 1)
- CEP250 (centrosomal protein 250)
- CLK1 (CDC like kinase 1)
- CSDC2 (cold shock domain containing C2)
- CSRP3 (cysteine and glycine rich protein 3)
- DDX25 (DEAD-box helicase 25)
- FHL2 (four and a half LIM domains 2)
- HDAC7 (histone deacetylase 7)
- HLCS (holocarboxylase synthetase)
- IRF3 (interferon regulatory factor 3)
- MBNL3 (muscleblind like splicing regulator 3)
- MDM4 (MDM4 regulator of p53)
- NEUROD1 (neuronal differentiation 1)
- PCBD1 (pterin-4 alpha-carbinolamine dehydratase 1)
- PPP1R13L (protein phosphatase 1 regulatory subunit 13 like)
- PPP1R8 (protein phosphatase 1 regulatory subunit 8)
- PPP5C (protein phosphatase 5 catalytic subunit)
- PRKAA1 (protein kinase AMP-activated catalytic subunit alpha 1)
- PSMA6 (proteasome 20S subunit alpha 6)
- PSMC3 (proteasome 26S subunit, ATPase 3)
- PSPC1 (paraspeckle component 1)
- RUVBL2 (RuvB like AAA ATPase 2)
- SERBP1 (SERPINE1 mRNA binding protein 1)
- SMPX (small muscle protein X-linked)
- SRXN1 (sulfiredoxin 1)
- ZYX (zyxin)
